Gene list: Human papillomavirus 173 E1
Species: Homo sapiens
Database: Enrichr library Virus-Host PPI P-HIPSTer 2020
Set type: human proteins that interact, or are predicted to interact, with a virus or viral protein
Resource: http://phipster.org/

Genes (74):
- APP (amyloid beta precursor protein)
- ATM (ATM serine/threonine kinase)
- BAG3 (BAG cochaperone 3)
- BRCA1 (BRCA1 DNA repair associated)
- BRD10 (bromodomain containing 10)
- BRD4 (bromodomain containing 4)
- BRDT (bromodomain testis associated)
- CD8A (CD8 subunit alpha)
- CTNNB1 (catenin beta 1)
- ELAVL1 (ELAV like RNA binding protein 1)
- EP300 (EP300 lysine acetyltransferase)
- ESR1 (estrogen receptor 1)
- EZR (ezrin)
- FGG (fibrinogen gamma chain)
- FN1 (fibronectin 1)
- GRB2 (growth factor receptor bound protein 2)
- H2AC1 (H2A clustered histone 1)
- H2AC11 (H2A clustered histone 11)
- H2AC12 (H2A clustered histone 12)
- H2AC14 (H2A clustered histone 14)
- H2AC18 (H2A clustered histone 18)
- H2AC20 (H2A clustered histone 20)
- H2AC21 (H2A clustered histone 21)
- H2AC25 (H2A clustered histone 25)
- H2AC4 (H2A clustered histone 4)
- H2AC6 (H2A clustered histone 6)
- H2AC7 (H2A clustered histone 7)
- H2AJ (H2A.J histone)
- H2AX (H2A.X variant histone)
- H2AZ1 (H2A.Z variant histone 1)
- H2AZ2 (H2A.Z variant histone 2)
- H4C1 (H4 clustered histone 1)
- IGSF8 (immunoglobulin superfamily member 8)
- KAT2A (lysine acetyltransferase 2A)
- KRT9 (keratin 9)
- MACROH2A1 (macroH2A.1 histone)
- MACROH2A2 (macroH2A.2 histone)
- MDM2 (MDM2 proto-oncogene)
- MSN (moesin)
- NPM1 (nucleophosmin 1)
- PACSIN3 (protein kinase C and casein kinase substrate in neurons 3)
- PPP2R1A (protein phosphatase 2 scaffold subunit Aalpha)
- RAD23B (RAD23 nucleotide excision repair protein B)
- SETD3 (SET domain containing 3, actin N3(tau)-histidine methyltransferase)
- SFN (stratifin)
- SIRT1 (sirtuin 1)
- SMARCA4 (SWI/SNF related BAF chromatin remodeling complex subunit ATPase 4)
- SPTAN1 (spectrin alpha, non-erythrocytic 1)
- SQSTM1 (sequestosome 1)
- SRC (SRC proto-oncogene, non-receptor tyrosine kinase)
- STAT1 (signal transducer and activator of transcription 1)
- STAT3 (signal transducer and activator of transcription 3)
- STMN4 (stathmin 4)
- SUMO1 (small ubiquitin like modifier 1)
- SUMO2 (small ubiquitin like modifier 2)
- TAP2 (transporter 2, ATP binding cassette subfamily B member)
- TARS1 (threonyl-tRNA synthetase 1)
- TERF1 (telomeric repeat binding factor 1)
- TERF2 (telomeric repeat binding factor 2)
- TK1 (thymidine kinase 1)
- TP53 (tumor protein p53)
- TRIM24 (tripartite motif containing 24)
- TRIM28 (tripartite motif containing 28)
- UBC (ubiquitin C)
- UBD (ubiquitin like modifier D)
- VARS1 (valyl-tRNA synthetase 1)
- VCAM1 (vascular cell adhesion molecule 1)
- VCP (valosin containing protein)
- YWHAB (tyrosine 3-monooxygenase/tryptophan 5-monooxygenase activation protein beta)
- YWHAE (tyrosine 3-monooxygenase/tryptophan 5-monooxygenase activation protein epsilon)
- YWHAG (tyrosine 3-monooxygenase/tryptophan 5-monooxygenase activation protein gamma)
- YWHAH (tyrosine 3-monooxygenase/tryptophan 5-monooxygenase activation protein eta)
- YWHAQ (tyrosine 3-monooxygenase/tryptophan 5-monooxygenase activation protein theta)
- YWHAZ (tyrosine 3-monooxygenase/tryptophan 5-monooxygenase activation protein zeta)
